# anuria

Organism: Mus musculus
Source: Mouse Genome Informatics, Mammalian Phenotype annotations of single-gene genotypes

inability to form or excrete urine

Genes whose perturbation gives this phenotype (7):
- Aga (aspartylglucosaminidase): Aga<tm1Vk>/Aga<tm1Vk> PMID:9777961
- Ilk (integrin linked kinase): Ilk<tm9.1Ref>/Ilk<tm9.1Ref> PMID:19829382
- Mafb (MAF bZIP transcription factor B): Mafb<tm1Jeng>/Mafb<tm1Jeng> PMID:16847325
- Magi2 (membrane associated guanylate kinase, WW and PDZ domain containing 2): Magi2<tm1.1Knis>/Magi2<tm1.1Knis> PMID:25108225
- Myh11 (myosin, heavy polypeptide 11, smooth muscle): Myh11<tm1Bdr>/Myh11<tm1Bdr> PMID:10854329
- Nmnat2 (nicotinamide nucleotide adenylyltransferase 2): Nmnat2<Gt(EUCE0262a08)Hmgu>/Nmnat2<Gt(EUCE0262a08)Hmgu> PMID:23946398
- Podxl (podocalyxin-like): Podxl<tm1Kmn>/Podxl<tm1Kmn> PMID:11435469

Identifier: MP:0003624
Synonyms: failure to urinate; inability to micturate; inability to urinate
Parent terms: is a decreased urine output
